thyroid hormone transmembrane transporter activity
Canis lupus familiaris, Gene Ontology annotations

Enables the transfer of thyroid hormones from one side of a membrane to the other. Thyroid hormone are any of the compounds secreted by the thyroid gland, largely thyroxine and triiodothyronine.

Identifier: GO:0015349
Parent terms: is a secondary active transmembrane transporter activity
Aspect: molecular function
Evidence codes: IBA biological aspect of ancestor; IEA electronic annotation

Genes annotated directly (2):
- SLC16A2 (solute carrier family 16 member 2): enables, IBA; IEA
- SLCO4A1 (solute carrier organic anion transporter family member 4A1): enables, IBA; IEA

Genes annotated directly: enables, IEA (5):
SLC16A10 SLC17A4 SLC7A8 SLC7A5 SLCO1C1
